resistance to potassium chloride and sodium dodecyl sulfate (part 1 of 4)
Schizosaccharomyces pombe, PomBase single-locus phenotype annotations

An increased chemical resistance phenotype observed in the vegetative growth phase of the life cycle in which cells grow in the presence of higher concentrations of potassium chloride and sodium dodecyl sulfate than normal.

Identifier: FYPO:0009043
Synonyms: resistance to potassium chloride and sodium dodecyl sulfate during vegetative growth; resistance to potassium chloride and sodium dodecyl sulfate in combination; resistant to potassium chloride and sodium dodecyl sulfate
Parent terms: is a increased resistance to chemical during vegetative growth

Genes whose perturbation gives this phenotype (1605):
- frp1: frp1delta (deletion, cell growth assay) PMID:37787768
- agl1: agl1delta (deletion, cell growth assay) PMID:37787768
- SPOM_SPBP4H10.16C: SPBP4H10.16cdelta (deletion, cell growth assay) PMID:37787768
- pex32: pex32delta (deletion, cell growth assay) PMID:37787768
- mug116: mug116delta (deletion, cell growth assay) PMID:37787768
- SPOM_SPCC576.02: SPCC576.02delta (deletion, cell growth assay) PMID:37787768
- rox3: rox3delta (deletion, cell growth assay) PMID:37787768
- sec74: sec74delta (deletion, cell growth assay) PMID:37787768
- SPOM_SPAC17A2.10C: SPAC17A2.10cdelta (deletion, cell growth assay) PMID:37787768
- rsv2: rsv2delta (deletion, cell viability assay) PMID:34984977
- man1: man1delta (deletion, cell growth assay) PMID:37787768
- rga6: rga6delta (deletion, cell growth assay) PMID:37787768
- fun14: fun14delta (deletion, cell growth assay) PMID:37787768
- aar2: aar2delta (deletion, cell growth assay) PMID:37787768
- SPOM_SPCC622.15C: SPCC622.15cdelta (deletion, cell growth assay) PMID:37787768
- mam2: mam2delta (deletion, cell growth assay) PMID:37787768
- igo1 (serine/threonine protein phosphatase inhibitor Igo1): igo1delta (deletion, cell growth assay) PMID:37787768
- nop12: nop12delta (deletion, cell growth assay) PMID:37787768
- vps24: vps24delta (deletion, cell growth assay) PMID:37787768
- dsc3: dsc3delta (deletion, cell growth assay) PMID:37787768
- SPOM_SPCC16C4.04: pex26delta (deletion, cell growth assay) PMID:37787768
- SPOM_SPBC18A7.02C: SPBC18A7.02cdelta (deletion, cell growth assay) PMID:37787768
- SPOM_SPAC11D3.02C: SPAC11D3.02cdelta (deletion, cell growth assay) PMID:37787768
- hhf1: hhf1delta (deletion, cell growth assay) PMID:37787768
- grt1: grt1delta (deletion, cell growth assay) PMID:37787768
- SPOM_SPAC186.02C: SPAC186.02cdelta (deletion, cell growth assay) PMID:37787768
- aah1: aah1delta (deletion, cell growth assay) PMID:37787768
- zip2: zip2delta (deletion, cell growth assay) PMID:37787768
- gmh3: gmh3delta (deletion, cell growth assay) PMID:37787768
- SPOM_SPBC19G7.18C: mrx17delta (deletion, cell growth assay) PMID:37787768
- fur4: fur4delta (deletion, cell growth assay) PMID:37787768
- coa4: coa4delta (deletion, cell growth assay) PMID:37787768
- SPOM_SPNCRNA.628: SPNCRNA.628delta (deletion, cell growth assay) PMID:34984977
- SPOM_SPBPB2B2.05: SPBPB2B2.05delta (deletion, cell growth assay) PMID:37787768
- hpm1: hpm1delta (deletion, cell growth assay) PMID:37787768
- SPOM_SPBPB7E8.02: SPBPB7E8.02delta (deletion, cell growth assay) PMID:37787768
- SPOM_SPAC1B3.08: SPAC1B3.08delta (deletion, cell growth assay) PMID:37787768
- fbp1: fbp1delta (deletion, cell growth assay) PMID:37787768
- bqt2: bqt2delta (deletion, cell growth assay) PMID:37787768
- SPOM_SPBP23A10.11C: SPBP23A10.11cdelta (deletion, cell growth assay) PMID:37787768
- sea3: sea3delta (deletion, cell growth assay) PMID:37787768
- SPOM_SPAC212.04C: SPAC212.04cdelta (deletion, cell growth assay) PMID:37787768
- crt10 (WD repeat protein Crt10, involved in ribosomal RNA decay): crt10delta (deletion, cell growth assay) PMID:37787768
- efm2: efm2delta (deletion, cell growth assay) PMID:37787768
- SPOM_SPBC36.01C: SPBC36.01cdelta (deletion, cell growth assay) PMID:37787768
- isp7: isp7delta (deletion, cell growth assay) PMID:37787768
- mug37: mug37delta (deletion, cell growth assay) PMID:37787768
- elc1: elc1delta (deletion, cell growth assay) PMID:37787768
- dga1: dga1delta (deletion, cell growth assay) PMID:37787768
- pth4: pth4delta (deletion, cell growth assay) PMID:37787768
- SPOM_SPAC27E2.14: SPAC27E2.14delta (deletion, cell growth assay) PMID:37787768
- gtp1: gtp1delta (deletion, cell growth assay) PMID:37787768
- get4: get4delta (deletion, cell growth assay) PMID:37787768
- atg20: atg20delta (deletion, cell growth assay) PMID:37787768
- rqt2: rqt2delta (deletion, cell growth assay) PMID:37787768
- mtl3: mtl3delta (deletion, cell growth assay) PMID:37787768
- SPOM_SPBC947.06C: SPBC947.06cdelta (deletion, cell growth assay) PMID:37787768
- rbm8: rbm8delta (deletion, cell growth assay) PMID:37787768
- SPOM_SPAC1B2.06: SPAC1B2.06delta (deletion, cell growth assay) PMID:37787768
- ure7: ure7delta (deletion, cell growth assay) PMID:37787768
- SPOM_SPAC323.04: SPAC323.04delta (deletion, cell growth assay) PMID:37787768
- laf1: laf1delta (deletion, cell growth assay) PMID:37787768
- SPOM_SPCC16A11.15C: SPCC16A11.15cdelta (deletion, cell growth assay) PMID:37787768
- plb3: plb3delta (deletion, cell growth assay) PMID:37787768
- SPOM_SPAC1687.07 (uncharacterized protein): SPAC1687.07delta (deletion, cell growth assay) PMID:37787768
- meu7: meu7delta (deletion, cell growth assay) PMID:37787768
- ctf8: ctf8delta (deletion, cell growth assay) PMID:37787768
- SPOM_SPAC9.07C: SPAC9.07cdelta (deletion, cell growth assay) PMID:37787768
- SPOM_SPBC543.02C: SPBC543.02cdelta (deletion, cell growth assay) PMID:37787768
- SPOM_SPAC11E3.14: SPAC11E3.14delta (deletion, cell growth assay) PMID:37787768
- dre4: dre4delta (deletion, cell growth assay) PMID:37787768
- SPOM_SPAPB24D3.02C: SPAPB24D3.02cdelta (deletion, cell growth assay) PMID:37787768
- SPOM_SPAC4H3.16: SPAC4H3.16delta (deletion, cell growth assay) PMID:37787768
- glo2: glo2delta (deletion, cell growth assay) PMID:37787768
- skb1: skb1delta (deletion, cell growth assay) PMID:37787768
- atg8: atg8delta (deletion, cell growth assay) PMID:37787768
- SPOM_SPCC162.03: SPCC162.03delta (deletion, cell growth assay) PMID:37787768
- fil1: fil1delta (deletion, cell growth assay) PMID:37787768
- SPOM_SPCC965.09: SPCC965.09delta (deletion, cell growth assay) PMID:37787768
- SPOM_SPCC24B10.02C: SPCC24B10.02cdelta (deletion, cell growth assay) PMID:37787768
- rec10: rec10delta (deletion, cell growth assay) PMID:37787768
- SPOM_SPBC1604.12: SPBC1604.12delta (deletion, cell growth assay) PMID:37787768
- dph7: dph7delta (deletion, cell growth assay) PMID:37787768
- rpl102: rpl102delta (deletion, cell growth assay) PMID:37787768
- mic10: mic10delta (deletion, cell growth assay) PMID:37787768
- rpl1002: rpl1002delta (deletion, cell growth assay) PMID:37787768
- pex6 (peroxin-6): pex6delta (deletion, cell growth assay) PMID:37787768
- rif1: rif1delta (deletion, cell growth assay) PMID:37787768
- get2: get2delta (deletion, cell growth assay) PMID:37787768
- SPOM_SPBC1683.02: dea3delta (deletion, cell growth assay) PMID:37787768
- SPOM_SPAC869.03C: SPAC869.03cdelta (deletion, cell growth assay) PMID:37787768
- SPOM_SPBC215.06C (LYHRT family protein): SPBC215.06cdelta (deletion, cell growth assay) PMID:34984977; SPBC215.06cdelta (deletion, cell growth assay) PMID:37787768
- SPOM_SPCC736.13: SPCC736.13delta (deletion, cell growth assay) PMID:37787768
- dis32: dis32delta (deletion, cell growth assay) PMID:37787768
- the4: the4delta (deletion, cell growth assay) PMID:37787768
- SPOM_SPAPJ695.01C: SPAPJ695.01cdelta (deletion, cell growth assay) PMID:37787768
- fft1: fft1delta (deletion, cell growth assay) PMID:37787768
- sac12: sac12delta (deletion, cell growth assay) PMID:37787768
- spf31 (DNAJ protein Spf31): spf31delta (deletion, cell growth assay) PMID:37787768
- SPOM_SPBPB21E7.05: SPBPB21E7.05delta (deletion, cell growth assay) PMID:37787768
- SPOM_SPAC1805.10: ccz1delta (deletion, cell growth assay) PMID:37787768
- lac1: lac1delta (deletion, cell growth assay) PMID:37787768
- mic26 (protein Mic26): mic26delta (deletion, cell growth assay) PMID:37787768
- thi5: thi5delta (deletion, cell growth assay) PMID:37787768
- syp1: syp1delta (deletion, cell growth assay) PMID:37787768
- SPOM_SPAPB15E9.06: SPAPB15E9.06delta (deletion, cell growth assay) PMID:37787768
- SPOM_SPAC15E1.02C: SPAC15E1.02cdelta (deletion, cell growth assay) PMID:37787768
- mit1: mit1delta (deletion, cell growth assay) PMID:37787768
- gmh6: gmh6delta (deletion, cell growth assay) PMID:37787768
- ppr4: ppr4delta (deletion, cell growth assay) PMID:37787768
- ssd1: ssd1delta (deletion, cell growth assay) PMID:37787768
- nud3: nud3delta (deletion, cell growth assay) PMID:37787768
- gms2: gms2delta (deletion, cell growth assay) PMID:37787768
- ssm4 (dynactin microtubule-binding subunit, p150-Glued Ssm4): ssm4delta (deletion, cell growth assay) PMID:37787768
- pca1: pca1delta (deletion, cell growth assay) PMID:37787768
- ubi5: ubi5delta (deletion, cell growth assay) PMID:37787768
- dad1: dad1delta (deletion, cell growth assay) PMID:37787768
- ani1: ani1delta (deletion, cell growth assay) PMID:37787768
- gfh1: gfh1delta (deletion, cell growth assay) PMID:37787768
- rmt1: rmt1delta (deletion, cell growth assay) PMID:37787768
- gpi7: gpi7delta (deletion, cell growth assay) PMID:37787768
- nrl1: nrl1delta (deletion, cell growth assay) PMID:37787768
- SPOM_SPAC22A12.14C (BSD domain-containing protein): SPAC22A12.14cdelta (deletion, cell growth assay) PMID:37787768
- SPOM_SPCC1672.11C (P-type ATPase P5 type): SPCC1672.11cdelta (deletion, cell growth assay) PMID:37787768
- fus1: fus1delta (deletion, cell growth assay) PMID:37787768
- rcm1: rcm1delta (deletion, cell growth assay) PMID:37787768
- gid7: gid7delta (deletion, cell growth assay) PMID:37787768
- SPOM_SPAC977.15: SPAC977.15delta (deletion, cell growth assay) PMID:37787768
- ice2: ice2delta (deletion, cell growth assay) PMID:37787768
- pdi2: pdi2delta (deletion, cell growth assay) PMID:37787768
- SPOM_SPAC1002.20: SPAC1002.20delta (deletion, cell growth assay) PMID:37787768
- eti1: eti1delta (deletion, cell growth assay) PMID:37787768
- rrp17 (rRNA exonuclease Rrp17): rrp17delta (deletion, cell growth assay) PMID:37787768
- prs5: prs5delta (deletion, cell growth assay) PMID:37787768
- mug128: mug128delta (deletion, cell growth assay) PMID:37787768
- SPOM_SPCP31B10.02: SPCP31B10.02delta (deletion, cell growth assay) PMID:37787768
- mdm31: mdm31delta (deletion, cell growth assay) PMID:37787768
- tvp23: tvp23delta (deletion, cell growth assay) PMID:37787768
- msa1: msa1delta (deletion, cell growth assay) PMID:37787768
- SPOM_SPBC20F10.03: SPBC20F10.03delta (deletion, cell growth assay) PMID:37787768
- spn5: spn5delta (deletion, cell growth assay) PMID:37787768
- bun107: bun107delta (deletion, cell growth assay) PMID:37787768
- ies2: ies2delta (deletion, cell growth assay) PMID:37787768
- nxt1: nxt1delta (deletion, cell growth assay) PMID:37787768
- pfk1 (6-phosphofructokinase): pfk1delta (deletion, cell growth assay) PMID:37787768
- SPOM_SPCC613.01: SPCC613.01delta (deletion, cell growth assay) PMID:37787768
- arz1: arz1delta (deletion, cell growth assay) PMID:37787768
- klp3: klp3delta (deletion, cell growth assay) PMID:37787768
- amf1: amf1delta (deletion, cell growth assay) PMID:37787768
- mok12: mok12delta (deletion, cell growth assay) PMID:37787768
- apt1 (adenine phosphoribosyltransferase): apt1delta (deletion, cell growth assay) PMID:37787768
- crs1: crs1delta (deletion, cell growth assay) PMID:37787768
- trm9: trm9delta (deletion, cell growth assay) PMID:37787768
- his7: his7delta (deletion, cell growth assay) PMID:37787768
- rps402: rps402delta (deletion, cell growth assay) PMID:37787768
- ncRNA.1343: ncRNA-1343delta (deletion, cell growth assay) PMID:34984977; ncRNA-1343delta (deletion, cell viability assay) PMID:34984977
- SPOM_SPBC16E9.20 (uncharacterized protein): SPBC16E9.20delta (deletion, cell growth assay) PMID:37787768
- trm12: trm12delta (deletion, cell growth assay) PMID:37787768
- SPOM_SPCC16A11.03C: SPCC16A11.03cdelta (deletion, cell growth assay) PMID:37787768
- SPOM_SPAC2H10.01: SPAC2H10.01delta (deletion, cell growth assay) PMID:37787768
- osh3: osh3delta (deletion, cell growth assay) PMID:37787768
- uga1: uga1delta (deletion, cell growth assay) PMID:37787768
- bud20: bud20delta (deletion, cell growth assay) PMID:37787768
- SPOM_SPCC24B10.20: SPCC24B10.20delta (deletion, cell growth assay) PMID:37787768
- dpe1: dpe1delta (deletion, cell viability assay) PMID:34984977
- SPOM_SPAC17H9.06C: SPAC17H9.06cdelta (deletion, cell growth assay) PMID:37787768
- fml2 (ATP-dependent 3'-5'-directionality DNA helicase fml2): fml2delta (deletion, cell growth assay) PMID:37787768
- mug130: mug130delta (deletion, cell growth assay) PMID:37787768
- cox20: cox20delta (deletion, cell growth assay) PMID:37787768
- met14: met14delta (deletion, cell growth assay) PMID:37787768
- obr1: obr1delta (deletion, cell growth assay) PMID:37787768
- fap2: fap2delta (deletion, cell growth assay) PMID:37787768
- cir2: cir2delta (deletion, cell growth assay) PMID:37787768
- mug106: mug106delta (deletion, cell growth assay) PMID:37787768
- SPOM_SPBC685.03: SPBC685.03delta (deletion, cell growth assay) PMID:37787768
- SPOM_SPCC63.06: wdr89delta (deletion, cell growth assay) PMID:37787768
- grx1: grx1delta (deletion, cell growth assay) PMID:37787768
- tum1: tum1delta (deletion, cell growth assay) PMID:37787768
- SPOM_SPAC29A4.02C: SPAC29A4.02cdelta (deletion, cell growth assay) PMID:37787768
- SPOM_SPAC977.05C: SPAC977.05cdelta (deletion, cell growth assay) PMID:37787768
- SPOM_SPBC8D2.18C: sah1delta (deletion, cell growth assay) PMID:37787768
- SPOM_SPBC530.02: SPBC530.02delta (deletion, cell growth assay) PMID:37787768
- vsl1: vsl1delta (deletion, cell growth assay) PMID:37787768
- rps1102: rps1102delta (deletion, cell growth assay) PMID:37787768
- rad9: rad9delta (deletion, cell growth assay) PMID:37787768
- SPOM_SPAC17G6.03: efn3delta (deletion, cell growth assay) PMID:37787768
- rap1: rap1delta (deletion, cell growth assay) PMID:37787768
- dtd1 (D-Tyr-tRNA deacylase): dtd1delta (deletion, cell growth assay) PMID:37787768
- cki1: cki1delta (deletion, cell growth assay) PMID:37787768
- pap1: pap1delta (deletion, cell growth assay) PMID:37787768
- SPOM_SPBC12C2.01C: SPBC12C2.01cdelta (deletion, cell growth assay) PMID:37787768
- SPOM_SPCC1494.08C: SPCC1494.08cdelta (deletion, cell growth assay) PMID:34984977; SPCC1494.08cdelta (deletion, cell growth assay) PMID:37787768
- SPOM_SPAC32A11.02C: SPAC32A11.02cdelta (deletion, cell growth assay) PMID:37787768
- atg14: atg14delta (deletion, cell growth assay) PMID:37787768
- bdf1: bdf1delta (deletion, cell growth assay) PMID:37787768
- pab1: pab1delta (deletion, cell growth assay) PMID:37787768
- SPOM_SPAC9G1.14: SPAC9G1.14delta (deletion, cell growth assay) PMID:37787768
- SPOM_SPBC18H10.05: SPBC18H10.05delta (deletion, cell growth assay) PMID:37787768
- mug95: mug95delta (deletion, cell growth assay) PMID:37787768
- hri1 (eIF2 alpha kinase Hri1): hri1delta (deletion, cell growth assay) PMID:37787768
- SPOM_SPBP4H10.07: SPBP4H10.07delta (deletion, cell growth assay) PMID:37787768
- tri1: tri1delta (deletion, cell growth assay) PMID:37787768
- gid1: gid1delta (deletion, cell growth assay) PMID:37787768
- pub3: pub3delta (deletion, cell growth assay) PMID:37787768
- mbf1: mbf1delta (deletion, cell growth assay) PMID:37787768
- rps602: rps602delta (deletion, cell growth assay) PMID:37787768
- mug184: mug184delta (deletion, cell growth assay) PMID:37787768
- SPOM_SPAC1786.04: SPAC1786.04delta (deletion, cell growth assay) PMID:37787768
- pho4: pho4delta (deletion, cell growth assay) PMID:37787768
- pka1: pka1delta (deletion, cell viability assay) PMID:34984977
- pgp1: pgp1delta (deletion, cell growth assay) PMID:37787768
- shu1: shu1delta (deletion, cell growth assay) PMID:37787768
- ppk29: ppk29delta (deletion, cell growth assay) PMID:37787768
- tif512: tif512delta (deletion, cell growth assay) PMID:37787768
- dpe2: dpe2delta (deletion, cell growth assay) PMID:37787768
- SPOM_SPBC83.19C: SPBC83.19cdelta (deletion, cell growth assay) PMID:37787768
- isn1: isn1delta (deletion, cell growth assay) PMID:37787768
- inp53: inp53delta (deletion, cell growth assay) PMID:37787768
- nce101: nce101delta (deletion, cell growth assay) PMID:37787768
- mex67: mex67delta (deletion, cell growth assay) PMID:37787768
- cid16: cid16delta (deletion, cell growth assay) PMID:37787768
- SPOM_SPAC24B11.07C: SPAC24B11.07cdelta (deletion, cell growth assay) PMID:37787768
- rpl4302: rpl4302delta (deletion, cell growth assay) PMID:37787768
- crp79: crp79delta (deletion, cell growth assay) PMID:37787768
- pdx1: pdx1delta (deletion, cell growth assay) PMID:37787768
- esc1: esc1delta (deletion, cell growth assay) PMID:37787768
- SPOM_SPBC28F2.05C: SPBC28F2.05cdelta (deletion, cell growth assay) PMID:37787768
- SPOM_SPBC1778.03C: SPBC1778.03cdelta (deletion, cell growth assay) PMID:37787768
- pal1: pal1delta (deletion, cell growth assay) PMID:37787768
- rmt3 (ribosomal protein arginine N-methyltransferase Rmt3): rmt3delta (deletion, cell growth assay) PMID:37787768
- puf6 (Puf family RNA-binding protein Puf6): puf6delta (deletion, cell growth assay) PMID:37787768
- rad17: rad17delta (deletion, cell growth assay) PMID:37787768
- hrp3: hrp3delta (deletion, cell growth assay) PMID:37787768
- rec12 (DNA topoisomerase type II (DSB-forming) Rec12/Spo11): rec12delta (deletion, cell growth assay) PMID:37787768
- duc2: duc2delta (deletion, cell growth assay) PMID:37787768
- ibp1: ibp1delta (deletion, cell growth assay) PMID:37787768
- ase1 (antiparallel microtubule cross-linking factor Ase1): ase1delta (deletion, cell growth assay) PMID:37787768
- rad8: rad8delta (deletion, cell growth assay) PMID:37787768
- ubc16: pex4delta (deletion, cell growth assay) PMID:37787768
- thi7: thi7delta (deletion, cell growth assay) PMID:37787768
- iss10: iss10delta (deletion, cell growth assay) PMID:37787768
- elp3: elp3delta (deletion, cell viability assay) PMID:34984977
- SPOM_SPBC405.03C: SPBC405.03cdelta (deletion, cell growth assay) PMID:37787768
- chp2: chp2delta (deletion, cell growth assay) PMID:37787768
- lsg1: lsg1delta (deletion, cell growth assay) PMID:37787768
- SPOM_SPAC23A1.14C: SPAC23A1.14cdelta (deletion, cell growth assay) PMID:37787768
- nto1: nto1delta (deletion, cell growth assay) PMID:37787768
- hrd1: hrd1delta (deletion, cell growth assay) PMID:37787768
- msy2: msy2delta (deletion, cell growth assay) PMID:37787768
- SPOM_SPCC191.03C: SPCC191.03cdelta (deletion, cell growth assay) PMID:37787768
- nhe1: nhe1delta (deletion, cell growth assay) PMID:37787768
- eif21: eif21delta (deletion, cell growth assay) PMID:37787768
- trm6: trm6delta (deletion, cell growth assay) PMID:37787768
- bmt2: bmt2delta (deletion, cell growth assay) PMID:37787768
- meu34: meu34delta (deletion, cell growth assay) PMID:37787768
- erv46: erv46delta (deletion, cell growth assay) PMID:37787768
- vts1: vts1delta (deletion, cell growth assay) PMID:37787768
- mug14 (adducin, involved in actin cytoskeleton organization): mug14delta (deletion, cell growth assay) PMID:37787768
- tip41: tip41delta (deletion, cell growth assay) PMID:37787768
- qcr10: qcr10delta (deletion, cell growth assay) PMID:37787768
- gde1: gde1delta (deletion, cell growth assay) PMID:37787768
- SPOM_SPAC3H1.08C: SPAC3H1.08cdelta (deletion, cell growth assay) PMID:37787768
- dal81: dal81delta (deletion, cell growth assay) PMID:37787768
- spo12: spo12delta (deletion, cell growth assay) PMID:37787768
- are1: are1delta (deletion, cell growth assay) PMID:37787768
- rec11: rec11delta (deletion, cell growth assay) PMID:37787768
- hhf3: hhf3delta (deletion, cell growth assay) PMID:37787768
- azr1: azr1delta (deletion, cell growth assay) PMID:37787768
- mug176: mug176delta (deletion, cell growth assay) PMID:37787768
- tam12: tam12delta (deletion, cell growth assay) PMID:37787768
- SPOM_SPAC9G1.08C: phi1delta (deletion, cell growth assay) PMID:37787768
- SPOM_SPAC7D4.12C: SPAC7D4.12cdelta (deletion, cell growth assay) PMID:37787768
- wis1: wis1delta (deletion, cell growth assay) PMID:34984977
- SPOM_SPBC1683.12: SPBC1683.12delta (deletion, cell growth assay) PMID:37787768
- ddr48: ddr48delta (deletion, cell growth assay) PMID:37787768
- kap111: kap111delta (deletion, cell growth assay) PMID:37787768
- nup155: nup155delta (deletion, cell growth assay) PMID:37787768
- gpl1: gpl1delta (deletion, cell growth assay) PMID:37787768
- SPOM_SPBC651.07 (uncharacterized protein): SPBC651.07delta (deletion, cell growth assay) PMID:37787768
- mug151 (transcriptional regulator HCNGP-like protein): mug151delta (deletion, cell growth assay) PMID:37787768
- SPOM_SPCC1235.01: SPCC1235.01delta (deletion, cell growth assay) PMID:37787768
- sgf29: sgf29delta (deletion, cell growth assay) PMID:37787768
- SPOM_SPAC20G8.02: SPAC20G8.02delta (deletion, cell growth assay) PMID:37787768
- mug114: mug114delta (deletion, cell growth assay) PMID:37787768
- gcd1: gcd1delta (deletion, cell growth assay) PMID:37787768
- nse6: nse6delta (deletion, cell growth assay) PMID:37787768
- SPOM_SPCC613.03: ssp120delta (deletion, cell growth assay) PMID:37787768
- mug146: mug146delta (deletion, cell growth assay) PMID:37787768
- SPOM_SPBC887.02 (ClC chloride channel): SPBC887.02delta (deletion, cell growth assay) PMID:37787768
- dph5: dph5delta (deletion, cell growth assay) PMID:37787768
- SPOM_SPBC3E7.07C: SPBC3E7.07cdelta (deletion, cell growth assay) PMID:37787768
- cnt6: cnt6delta (deletion, cell growth assay) PMID:37787768
- gid4: gid4delta (deletion, cell growth assay) PMID:37787768
- spc2: spc2delta (deletion, cell growth assay) PMID:37787768
- mxr1: mxr1delta (deletion, cell growth assay) PMID:37787768
- SPOM_SPAC922.04: SPAC922.04delta (deletion, cell growth assay) PMID:37787768
- SPOM_SPAC8F11.08C: SPAC8F11.08cdelta (deletion, cell growth assay) PMID:37787768
- dpc13: dpc13delta (deletion, cell growth assay) PMID:37787768
- arp1: arp1delta (deletion, cell growth assay) PMID:37787768
- uch1: uch1delta (deletion, cell growth assay) PMID:37787768
- rpp203: rpp203delta (deletion, cell growth assay) PMID:37787768
- SPOM_SPAC27F1.05C: SPAC27F1.05cdelta (deletion, cell growth assay) PMID:37787768
- sgp1: sgp1delta (deletion, cell growth assay) PMID:37787768
- snx3: snx3delta (deletion, cell growth assay) PMID:37787768
- mak3: mak3delta (deletion, cell growth assay) PMID:37787768
- gem1: gem1delta (deletion, cell growth assay) PMID:37787768
- SPOM_SPBC3F6.01C: hpp5delta (deletion, cell growth assay) PMID:37787768
- jmj4: jmj4delta (deletion, cell growth assay) PMID:37787768
- SPOM_SPBC1271.05C: SPBC1271.05cdelta (deletion, cell growth assay) PMID:37787768
- elp1: elp1delta (deletion, cell viability assay) PMID:34984977; elp1delta (deletion, cell growth assay) PMID:37787768
- gcs2: gcs2delta (deletion, cell growth assay) PMID:37787768
- gga22: gga22delta (deletion, cell growth assay) PMID:37787768
- prp17: prp17delta (deletion, cell growth assay) PMID:37787768
- SPOM_SPAC4C5.03: SPAC4C5.03delta (deletion, cell growth assay) PMID:37787768
- xpa1: xpa1delta (deletion, cell growth assay) PMID:37787768
- crb2: crb2delta (deletion, cell growth assay) PMID:37787768
- glm2: glm2delta (deletion, cell growth assay) PMID:37787768
- reg1: reg1delta (deletion, cell growth assay) PMID:37787768
- spd1: spd1delta (deletion, cell growth assay) PMID:37787768
- SPOM_SPAC11D3.06: SPAC11D3.06delta (deletion, cell growth assay) PMID:37787768
- bit2: bit2delta (deletion, cell growth assay) PMID:37787768
- snt2: snt2delta (deletion, cell growth assay) PMID:37787768
- ski2: ski2delta (deletion, cell growth assay) PMID:37787768
- atg2 (autophagy-associated protein Atg2): atg2delta (deletion, cell growth assay) PMID:37787768
- SPOM_SPAC2F3.07C: SPAC2F3.07cdelta (deletion, cell growth assay) PMID:37787768
- tps1: tps1delta (deletion, cell growth assay) PMID:37787768
- hry1: hry1delta (deletion, cell growth assay) PMID:37787768
- SPOM_SPAC57A7.05: SPAC57A7.05delta (deletion, cell growth assay) PMID:37787768
- set10: set10delta (deletion, cell growth assay) PMID:37787768
- agp3 (amino acid transporter): agp3delta (deletion, cell growth assay) PMID:37787768
- SPOM_SPAC6F6.04C: SPAC6F6.04cdelta (deletion, cell growth assay) PMID:37787768
- erd101: erd101delta (deletion, cell growth assay) PMID:37787768
- rqc1: rqc1delta (deletion, cell growth assay) PMID:37787768
- nde1: nde1delta (deletion, cell growth assay) PMID:37787768
- pac4: pac4delta (deletion, cell growth assay) PMID:37787768
- trm82: trm82delta (deletion, cell growth assay) PMID:37787768
- SPOM_SPBC1921.04C: SPBC1921.04cdelta (deletion, cell growth assay) PMID:37787768
- rrp8: rrp8delta (deletion, cell growth assay) PMID:37787768
- rpl35A02: rpl35A02delta (deletion, cell growth assay) PMID:37787768
- hst2: hst2delta (deletion, cell growth assay) PMID:37787768
- dld2: dld2delta (deletion, cell growth assay) PMID:37787768
- rps1902: rps1902delta (deletion, cell growth assay) PMID:37787768
- ies4: ies4delta (deletion, cell growth assay) PMID:37787768
- gpc1 (transporter): gpc1delta (deletion, cell growth assay) PMID:37787768
- atp2: atp2delta (deletion, cell growth assay) PMID:37787768
- SPOM_SPAC18G6.13: eas1delta (deletion, cell growth assay) PMID:37787768
- trm11: trm11delta (deletion, cell growth assay) PMID:37787768
- mso1: mso1delta (deletion, cell growth assay) PMID:37787768
- SPOM_SPAC1834.10C (uncharacterized protein): SPAC1834.10cdelta (deletion, cell growth assay) PMID:37787768
- ght1: ght1delta (deletion, cell growth assay) PMID:37787768
- cek1: cek1delta (deletion, cell growth assay) PMID:37787768
- mvp1: mvp1delta (deletion, cell growth assay) PMID:37787768
- nap2: nap2delta (deletion, cell growth assay) PMID:37787768
- rps2401: rps2401delta (deletion, cell growth assay) PMID:37787768
- klf1: klf1delta (deletion, cell growth assay) PMID:37787768
- SPOM_SPBPB2B2.08: SPBPB2B2.08delta (deletion, cell growth assay) PMID:37787768
- pby1: pby1delta (deletion, cell growth assay) PMID:37787768
- rpl1603: rpl1603delta (deletion, cell growth assay) PMID:37787768
- dri1: dri1delta (deletion, cell viability assay) PMID:34984977; dri1delta (deletion, cell growth assay) PMID:37787768
- lem2: lem2delta (deletion, cell growth assay) PMID:37787768
- SPOM_SPBC3B8.08: SPBC3B8.08delta (deletion, cell growth assay) PMID:37787768
- SPOM_SPCC191.05C: SPCC191.05cdelta (deletion, cell growth assay) PMID:37787768
- rpl3402: rpl3402delta (deletion, cell growth assay) PMID:37787768
- yip5: yip5delta (deletion, cell growth assay) PMID:37787768
- rlp1: rlp1delta (deletion, cell growth assay) PMID:37787768
- SPOM_SPBC30D10.14: SPBC30D10.14delta (deletion, cell growth assay) PMID:37787768
- SPOM_SPAC4G9.19 (DNAJB family protein): SPAC4G9.19delta (deletion, cell growth assay) PMID:37787768
- gdh2: gdh2delta (deletion, cell growth assay) PMID:37787768
- wwm1: wwm1delta (deletion, cell growth assay) PMID:37787768
- SPOM_SPAC977.03: SPAC977.03delta (deletion, cell growth assay) PMID:37787768
- pdc102: pdc102delta (deletion, cell growth assay) PMID:37787768
- SPOM_SPAC630.07C: SPAC630.07cdelta (deletion, cell growth assay) PMID:37787768
- SPOM_SPBC3H7.05C: acn1delta (deletion, cell growth assay) PMID:37787768
- mpf1: mpf1delta (deletion, cell growth assay) PMID:37787768
- xan1: xan1delta (deletion, cell growth assay) PMID:37787768
- SPOM_SPAC11H11.03C: SPAC11H11.03cdelta (deletion, cell growth assay) PMID:37787768
- SPOM_SPCC23B6.02C: ecm1delta (deletion, cell growth assay) PMID:37787768
- SPOM_SPAC9.11: SPAC9.11delta (deletion, cell growth assay) PMID:37787768
- ftp105: hid1delta (deletion, cell growth assay) PMID:34984977; hid1delta (deletion, cell growth assay) PMID:37787768
- SPOM_SPBC713.14C: SPBC713.14cdelta (deletion, cell growth assay) PMID:37787768
- snd301: snd301delta (deletion, cell growth assay) PMID:37787768
- spt2: spt2delta (deletion, cell growth assay) PMID:37787768
- pdp3: pdp3delta (deletion, cell growth assay) PMID:37787768
- pet3 (phosphoenolpyruvate transmembrane transporter Pet3): pet3delta (deletion, cell growth assay) PMID:37787768
- mug8: mug8delta (deletion, cell growth assay) PMID:37787768
- SPOM_SPBC405.02C: SPBC405.02cdelta (deletion, cell growth assay) PMID:37787768
- SPOM_SPBC21B10.09: SPBC21B10.09delta (deletion, cell growth assay) PMID:37787768
- hpt1: hpt1delta (deletion, cell growth assay) PMID:37787768
- car1: car1delta (deletion, cell growth assay) PMID:37787768
- SPOM_SPAC3A11.11C: SPAC3A11.11cdelta (deletion, cell growth assay) PMID:37787768
- SPOM_SPCC24B10.18: SPCC24B10.18delta (deletion, cell viability assay) PMID:34984977
- mug110: mug110delta (deletion, cell growth assay) PMID:37787768
- ctu1: ctu1delta (deletion, cell growth assay) PMID:37787768
- iah1: iah1delta (deletion, cell growth assay) PMID:37787768
- zta1: zta1delta (deletion, cell growth assay) PMID:37787768
- cam2 (myosin I light chain Cam2): cam2delta (deletion, cell growth assay) PMID:37787768
- aif1: aif1delta (deletion, cell growth assay) PMID:37787768
- ubc8: ubc8delta (deletion, cell growth assay) PMID:37787768
